# regulation of transcription by RNA polymerase III

Organism: Candida albicans SC5314
Source: Gene Ontology annotations
Aspect: biological process
Evidence codes: IBA biological aspect of ancestor

Any process that modulates the frequency, rate or extent of transcription mediated by RNA ploymerase III.

Genes annotated directly (2):
- CKB1 (casein kinase 2 regulatory subunit): involved in, IBA
- CKB2 (casein kinase 2 regulatory subunit): involved in, IBA

Further genes annotated to more specific terms (1):
- MAF1 (RNA polymerase III-inhibiting protein)

Identifier: GO:0006359
Synonyms: regulation of transcription from Pol III promoter; regulation of transcription from RNA polymerase III promoter
Parent terms: is a regulation of DNA-templated transcription
Regulates: regulates transcription by RNA polymerase III
Child terms with annotated genes: negative regulation of transcription by RNA polymerase III (1)
